Structure: procephalic glioblast
Species: Drosophila melanogaster
Database: Alliance of Genome Resources curated wild-type expression
Description: Any glioblast (FBbt:00005145) that is part of some central brain primordium (FBbt:00005542).
Identifier: FBbt:00007051
Parent terms: is a embryonic glioblast; part of central brain primordium

Genes expressed here (3):
- gcm (glial cells missing): (embryonic stage 11, RNA in situ); (embryonic stage 12, RNA in situ)
- repo (reversed polarity): (embryonic stage 12, RNA in situ); (embryonic stage 11, RNA in situ)
- Spc105R (Spc105-related): (embryonic stage 11, RNA in situ); (embryonic stage 12, RNA in situ)
